Set: regulation of trophoblast cell migration
Species: Homo sapiens
Database: Harmonizome dataset GO Biological Process Annotations 2015
Description: Any process that modulates the frequency, rate or extent of trophoblast cell migration. (Gene Ontology, GO_1901163)
Link: http://amigo.geneontology.org/amigo/term/GO:1901163
Set type: biological process

Genes (7):
C1QBP ACVR1B TIMP1 ARHGDIB ACVR1C NODAL SMURF2
